Organism: Homo sapiens
Source: Harmonizome dataset GAD Gene-Disease Associations
Set type: disease
Association: gene-disease associations curated from genetic association studies
Measurement: genetic association by data aggregation from genome-wide association and other genetic association studies

Genes (10):
ERBB3, HLA-A, HLA-B, HLA-DQA1, HLA-DQB1, HLA-DRB1, IFIH1, IL2RA, PTPN2, PTPN22

Gene list: diabetes mellitus, insulin-dependent; diabetes mellitus, type 1; disease progression
disease cluster belonging to disease group immune (Genetic Association Database)
